Transcription factor: ZNF526 (zinc finger protein 526)
Species: Homo sapiens
Database: ChEA3 tissue library, ovary
Content: genes co-expressed with the factor in samples of this tissue

Co-expressed genes (300):
TRPM5 RP11-231C14.6 TMEM14DP FXYD6 RP11-216M21.1 SMARCB1 XAB2 AC079112.1 AJM1 RP11-307N16.7 ZC3H4 EFEMP2 ZNF514 FKRP LLGL1 SNORC RPTOR MAMDC4 LRPAP1 NOTCH3 RP11-666F17.2 GNB1L ACACB BCRP4 PKD1
FNTB SETP8 WDR6 RP11-1217F2.1 KIAA1614 PHB1P18 RP11-61D1.3 FLRT1 TSC2 USP36 SPDYE5 MS4A2 PPFIA4 TBL3 MAU2 TMEM39B RP11-63E16.1 SV2B CYP4F23P INTS1 BRD4 MEGF6 SPHK2 UGT2A3P7 ANAPC2
NEURL4 MTSS2 RP13-128O4.3 SCARF2 HAUS5 DOC2B OR7A15P OR2B11 WDR24 RUSC1 MED16 DNAAF5 CTD-2033D24.2 AC096582.8 FOXO3B OR7E38P PCNX3 AQP8 RARA TMEM201 AKAP3 PTPN23 ABCA2 ASPNAT FBXL14
HINT3 PIGQ RP11-392O18.2 NOTCH1 TNRC18 TTYH3 ZBTB45 TSSK1A ATN1 PARP10 HCFC1 ZNF618 CICP14 SLC2A11 DNAJC5 ATP13A1 IFITM4P SLC26A1 MIB2 SBF1 SETD1B GLI4 FBXO41 TIMM29 ANKRD20A11P
FZR1 ZSCAN25 TMEM132A MOB2 GDF5 ZNF707 DCHS1 TRMT61A SOD3 ZBTB45P1 TLE3 USP20 UNKL MAFK NELFB UCK1 MGRN1 FBN3 CABIN1 CTC1 CRACD CC2D1A PEX14 VPS51 SSPOP
CASKIN1 MTND4LP3 CEBPE CIC AC007163.1 PKD1P1 SLC1A5 WASH3P ARHGAP33 TMC5 RABEP2 RAB36 FGFRL1 NTN3 ADGRL1 ZSWIM4 ARMC6 PTPRS LRP5 INSR MRPL55 CLCN7 WDR90 RPL17P49 GGTLC5P
RFX1 CASKIN2 VEGFB NCOR2 ZNF839 EMC10 TNFRSF25 DMWD WFS1 RHOT2 TELO2 TNFRSF1A CTD-2192J16.24 ACKR2 SLC45A4 NFIX TBL2 ZNF276 OBSL1 DDTP1 NACC1 B4GALT7 CPNE1 MRPS21P8 AP2A1
STAT6 LIPE TMEM240 KDM4B ARVCF AARS2 APBA3 ZC3H10 H4C16 ARRDC1 TBC1D22A PKN1 LMTK1 CDC5L SNX21 CHST12 CISH RP11-155G15.3 GAK AVPR2 SIAE PROB1 CRAT H4C1 MICALL2
AKT1 SBNO2 FAM110D TBC1D24 HAPLN3 RPL31P60 TNPO2 VWF WDR86 MYO9B GAPDHP15 POLI DCLK2 PACS2 TOLLIP IKBKG DPYSL5 TRIM46 MON1B GGTLC4P ZFTA TLE5 AP5Z1 IRF2BPL RNF26
CCDC71 EME2 CHRNG AC009336.19 TCEA2 ARHGEF17 PLXND1 TNK2 RP11-409K15.1 GPRC5B NPHP4 DTX2P1 PFKL NISCH UTP3 SEMA4C TOM1 IMP3P2 DTX2 PLXNB1 RTEL1-TNFRSF6B GMPPB GLIS2 MYH7B ANKMY1
SCAP C1orf159 SYS1 CDH8 GSTM3P2 CHTF18 FOXK1 RP11-1212A22.1 DMPK CSKMT RP1-274L7.4 PRIMA1 FAAP100 KCNJ12 TBC1D16 SIN3B RP1-168P16.3 KDM2B MOV10 JAG2 SELENOO PASK GIGYF1 ABHD16B RXRA
MTCO3P31 FAM219A NT5DC2 LIPT1P1 KCNC4 REXO1 AC004066.2 TSPAN9 PREX1 LRRC34P1 RHBDF1 AMDHD2 CAPN10 AP000350.10 GOLGA8J BRI3BPP1 ZNF213 RP11-184I16.3 MAPK8IP3 CEACAMP6 ELOA2 LIMS2 FCGR2A MTCO1P28 RPEP3
